Gene list: GOBP_POSITIVE_REGULATION_OF_FIBROBLAST_APOPTOTIC_PROCESS
Species: Homo sapiens
Database: MSigDB 2026.2.Hs, GO biological process
Description: positive regulation of fibroblast apoptotic process
Exact source: GO:2000271

Members (8):
- MIR181B1 (microRNA 181b-1)
- PRDM11 (PR/SET domain 11)
- STK17B (serine/threonine kinase 17b)
- BTG1 (BTG anti-proliferation factor 1)
- BCL2L11 (BCL2 like 11)
- STK17A (serine/threonine kinase 17a)
- SFRP1 (secreted frizzled related protein 1)
- TP63 (tumor protein p63)
